Organism: Homo sapiens
Source: Enrichr library lncHUB lncRNA Co-Expression
Set type: genes whose expression correlates most with the named gene across public RNA-seq samples
Resource: https://amp.pharm.mssm.edu/lnchub/

Genes (100):
ACOT11, ACSS1, AGBL5, AIF1L, ARHGAP24, ATP1B1, ATP6V1B1, AVPR2, BCAM, BSND, C2orf15, CASR, CCDC178, CCDC28B, CCDC8, CDH16, CLCN5, CLCNKA, CLCNKB, CLDN19, CLDN6, COBLL1, COL4A4, COX5B, CPXM2,
CRIP3, CTXN1, CYFIP2, CYS1, DEFB1, DEPDC1B, DNAJC11, DUSP9, EMX1, EMX2, ESRRB, FAM171A2, FGF18, FIGNL2, FOLR1, FOLR3, FRAS1, FXYD2, FXYD6-FXYD2, FZD2, GGT6, GRAMD1C, HOXD3, HOXD8, HSD11B2,
IDH2, KAAG1, KCNJ1, KL, KLHL14, KLK1, LHX1, LRRTM1, MCCD1, MECOM, MPC1, NEU1, NME7, NUAK2, OGDHL, OTUD1, OVCH2, PAPPA2, PAQR5, PAX2, PCDHB1, PDHA1, PPARGC1A, PRR35, PTGER3,
PTH1R, RNF212B, RNF5, SIM1, SLC12A3, SLC16A7, SLC25A30, SLC9A4, SMIM5, SOX12, SSC4D, SUCLG1, SUCNR1, TMEM52B, TMEM72, TRIM50, TRIM72, TSPAN33, USP2, UXS1, VPS37D, WT1, ZNF467, ZNF503, ZNF618

Set: LHX1-DT
